Set: macrophage migration (GO:1905517)
Species: Danio rerio
Database: FishEnrichr library GO Biological Process 2018
Set type: genes annotated to a Gene Ontology biological process

Genes (13):
- mmp13a.1 (matrix metallopeptidase 13a, tandem duplicate 1)
- rac2 (Rac family small GTPase 2)
- hif1aa (hypoxia inducible factor 1 subunit alpha a)
- wasb (WASP actin nucleation promoting factor b)
- duox (dual oxidase)
- csf1ra (colony stimulating factor 1 receptor, a)
- il1b (interleukin 1, beta)
- yrk (Yes-related kinase)
- p2rx7 (purinergic receptor P2X, ligand-gated ion channel, 7)
- cxcr3
- cyba (cytochrome b-245 alpha chain)
- hif1ab (hypoxia inducible factor 1 subunit alpha b)
- trim33 (tripartite motif containing 33)
